Organism: Homo sapiens
Source: Enrichr library BioPlex 2017
Set type: proteins that physically interact with the named protein or belong to its complex
Resource: http://bioplex.hms.harvard.edu/

Genes (10):
AIP, GCA, GID4, HSPD1, IFI30, LONP1, RPUSD2, SUGT1, ZMYND19, ZPR1

Gene set: NEU4
